# regulation of non-canonical NF-kappaB signal transduction

Organism: Bos taurus
Source: Gene Ontology annotations
Aspect: biological process
Evidence codes: IBA biological aspect of ancestor; IEA electronic annotation; ISS sequence or structural similarity

Any process that modulates the frequency, rate or extent of the non-canonical NF-kappaB signaling cascade.

Genes annotated directly (7):
- AKIP1 (A-kinase interacting protein 1): involved in, IEA
- BCL3 (BCL3 transcription coactivator): involved in, ISS; IBA; IEA
- EDA (ectodysplasin A): involved in, ISS; IEA
- NOL3 (nucleolar protein 3): involved in, IEA
- PRDX1 (peroxiredoxin 1): involved in, ISS
- PTPN22 (protein tyrosine phosphatase non-receptor type 22): involved in, IBA; IEA
- RASSF2 (Ras association domain family member 2): involved in, IBA

Further genes annotated to more specific terms (43):
- ADGRG3 (adhesion G protein-coupled receptor G3)
- ADISSP (adipose secreted signaling protein)
- AGER (advanced glycosylation end-product specific receptor)
- AGO3 (argonaute RISC catalytic component 3)
- C1QTNF3 (C1q and TNF related 3)
- C1QTNF4 (C1q and TNF related 4)
- CYLD (CYLD lysine 63 deubiquitinase)
- EIF2AK2 (eukaryotic translation initiation factor 2 alpha kinase 2)
- FOXJ1 (forkhead box J1)
- HDAC7 (histone deacetylase 7)
- IFI35 (interferon induced protein 35)
- IL18R1 (interleukin 18 receptor 1)
- IL1B (interleukin 1 beta)
- LAPTM5 (lysosomal protein transmembrane 5)
- LRRC19 (leucine rich repeat containing 19)
- NLRC3 (NLR family CARD domain containing 3)
- NLRP12 (NLR family pyrin domain containing 12)
- NLRP3 (NLR family pyrin domain containing 3)
- NMI (N-myc and STAT interactor)
- NOD1 (nucleotide binding oligomerization domain containing 1)
- NOD2 (nucleotide binding oligomerization domain containing 2)
- PHB1 (prohibitin 1)
- PHB2 (prohibitin 2)
- PPM1A (protein phosphatase, Mg2+/Mn2+ dependent 1A)
- PPM1B (protein phosphatase, Mg2+/Mn2+ dependent 1B)
- PRL (prolactin)
- PYCARD (PYD and CARD domain containing)
- RBCK1 (RANBP2-type and C3HC4-type zinc finger containing 1)
- RELA (RELA proto-oncogene, NF-kB subunit)
- SASH1 (SAM and SH3 domain containing 1)
- SHARPIN (SHANK associated RH domain interactor)
- TCIM (transcriptional and immune response regulator)
- TNFRSF11A (TNF receptor superfamily member 11a)
- TNFSF11 (TNF superfamily member 11)
- TNFSF14 (TNF superfamily member 14)
- TRIM15 (tripartite motif containing 15)
- TRIM26 (tripartite motif containing 26)
- TRIM55 (tripartite motif containing 55)
- TRIM56 (tripartite motif containing 56)
- TRIP6 (thyroid hormone receptor interactor 6)
- UACA (uveal autoantigen with coiled-coil domains and ankyrin repeats)
- VCP (valosin containing protein)
- ZC3H12A (zinc finger CCCH-type containing 12A)

Identifier: GO:1901222
Synonyms: regulation of NIK/NF-kappaB cascade; regulation of NIK/NF-kappaB signaling; regulation of non-canonical NF-KB signaling; regulation of noncanonical NF-kappaB signaling; regulation of noncanonical nuclear factor kappaB (NF-kappaB) pathway
Parent terms: is a regulation of intracellular signal transduction
Regulates: regulates non-canonical NF-kappaB signal transduction
Child terms with annotated genes: negative regulation of non-canonical NF-kappaB signal transduction (17); positive regulation of non-canonical NF-kappaB signal transduction (29)
